termination of RNA polymerase III transcription
Nakaseomyces glabratus CBS 138, Gene Ontology annotations

A transcription termination process that completes the production of a primary RNA polymerase II transcript. RNA polymerase III has an intrinsic ability to terminate transcription upon incorporation of at least 4 contiguous U residues.

Identifier: GO:0006386
Synonyms: RNA polymerase III transcription termination; transcription termination from Pol III promoter; transcription termination from RNA polymerase III promoter
Parent terms: is a DNA-templated transcription termination; part of transcription by RNA polymerase III
Aspect: biological process
Evidence codes: IEA electronic annotation

Genes annotated directly (2):
- CAGL0L02849g: acts upstream of or within, IEA
- CAGL0H08415g: acts upstream of or within, IEA
